lyase activity
Danio rerio, Gene Ontology annotations

Catalysis of the cleavage of C-C, C-O, C-N and other bonds by other means than by hydrolysis or oxidation, or conversely adding a group to a double bond. They differ from other enzymes in that two substrates are involved in one reaction direction, but only one in the other direction. When acting on the single substrate, a molecule is eliminated and this generates either a new double bond or a new ring.

Identifier: GO:0016829
Parent terms: is a catalytic activity
Child terms with annotated genes: carbon-carbon lyase activity (31); carbon-oxygen lyase activity (50); carbon-nitrogen lyase activity (14); carbon-sulfur lyase activity (13); phosphorus-oxygen lyase activity (33)
Aspect: molecular function
Evidence codes: IEA electronic annotation; ISS sequence or structural similarity

Genes annotated directly (1):
- polb (polymerase (DNA directed), beta): enables, ISS

Genes annotated directly: enables, IEA (7):
- acod1 (aconitate decarboxylase 1)
- hoga1 (4-hydroxy-2-oxoglutarate aldolase 1)
- npl (N-acetylneuraminate pyruvate lyase (dihydrodipicolinate synthase))
- mocos (molybdenum cofactor sulfurase)
- tsen34 (TSEN34 tRNA splicing endonuclease subunit)
- fh (fumarate hydratase)
- gldc (glycine decarboxylase)

Further genes annotated to more specific terms (134):
adcy1b, adcy2a, adcy2b, adcy3a, adcy3b, adcy5, adcy6a, adcy6b, adcy7, adcy9a, adcy9b, adsl, aldob, aldoca, aldocb, alox5a, alox5ap, apip, aplf, auh, azin1a, azin1b, ca10a, ca10b, ca12,
ca14, ca15b, ca2, ca4a, ca4b, ca4c, ca6, ca8, ca9, cahz, car15, cbsb, ccdc18, cenpv, chac1, chac2, coq4, cpdp, cry-dash, csad, cth, cthl, dcph1, dglucy, echdc1,
echdc2, echdc3, echs1, ehhadh, eno1a, eno4, enosf1, etnppl, fasn, ftcd, gad1a, gad2, gad3, gatd1, gc2, ggact.1, ggact.2, ggact.3, ggcta, ggcx, gmds, gucy1a2, gucy1b2, gucy2ca, gucy2cb,
gucy2d, gucy2f, gucy2g, hacd1, hacd2, hacd3, hacd4, hal, hccsa.1, hccsa.2, hdc, hmgcll1, hpda, kyat1, kyat3.1, kyat3.2, l3hypdh, ltc4s, mocs1, mvda, naxd, neil3, npr1a, npr1b, npr2,
nthl1, ogg1, pam, park7, pisd, ppcdc, ptgis, rnaset2, rnaset2l, scly, sdsl, sgpl1, si:cabz01112025.1, si:ch1073-390k14.1, si:ch211-132f19.7, si:ch211-173d10.4, si:dkey-152b24.7, si:dkey-206f10.1, si:dkey-266f7.9, si:dkey-37g12.1, srr, tbxas1, tgds, tpi1a, tpi1b,
tyw1, ugl, umps, urad, urod, uxs1, xrcc5, xrcc6, zgc:162816
